# vulva cell fate specification variant WBPhenotype:0000220

Organism: Caenorhabditis elegans
Source: WormEnrichr library Phenotypes WormBase 2018
Set type: genes associated with a phenotype

Genes (31):
- alg-1 (Protein argonaute-1)
- apr-1 (Adenomatous polyposis coli protein;Adenomatous polyposis coli protein-related protein 1)
- apx-1 (Anterior pharynx in excess protein 1;Delta-like protein;EGF-like domain-containing protein)
- bar-1 (Beta-catenin/armadillo-related protein 1)
- C33D12.17 (ncRNA)
- ceh-20 (Homeobox protein ceh-20)
- ceh-31 (Homeobox protein ceh-31)
- cki-1 (Cyclin-dependent kinase inhibitor 1)
- daf-16 (Forkhead box protein O)
- daf-2 (Insulin-like receptor subunit beta;Protein kinase domain-containing protein;receptor protein-tyrosine kinase)
- dsl-1 (Delta-like protein dsl-1)
- efl-1 (E2F/DP family winged-helix DNA-binding domain-containing protein)
- F31E3.2 (Putative serine/threonine-protein kinase F31E3.2)
- hda-1 (Histone deacetylase 1)
- lag-2 (Protein lag-2)
- let-23 (Receptor tyrosine-protein kinase let-23;receptor protein-tyrosine kinase)
- let-60 (Ras protein let-60)
- lin-1 (ETS domain-containing protein)
- lin-12 (lin-12/Notch intracellular domain)
- lin-17 (Frizzled-4)
- lin-18 (Inactive tyrosine-protein kinase RYK)
- lin-22 (Helix-loop-helix protein lin-22)
- lin-29 (C2H2-type domain-containing protein;Zinc finger transcription factor lin-29)
- lin-31 (Protein lin-31)
- lin-33 (Ras-associating domain-containing protein)
- lin-39 (Homeobox protein lin-39)
- osm-11 (Notch ligand osm-11)
- pst-1 (Adenosine 3'-phospho 5'-phosphosulfate transporter 1)
- R13H8.3 (ncRNA)
- R13H8.4 (ncRNA)
- R13H8.5 (ncRNA)
